Ephrin signaling
Homo sapiens, Harmonizome dataset Reactome Pathways 2014

Link: http://www.reactome.org/PathwayBrowser/#/R-HSA-3928664
Set type: pathway

Genes (19):
ARHGEF7, EFNB1, EFNB2, EFNB3, EPHB1, EPHB2, EPHB3, EPHB4, EPHB6, FYN, GIT1, MYL12A, NCK2, PAK1, PAK2, PAK3, RAC1, SDCBP, SRC
